Organism: Homo sapiens
Source: Enrichr library DSigDB
Set type: genes related to a drug: targets, kinase assay hits, perturbation signatures and literature links
Resource: http://tanlab.ucdenver.edu/DSigDB/DSigDBv1.0/

Genes (20):
ABCB1, AHR, CYP19A1, CYP1A2, CYP2C19, CYP2C9, CYP2D6, CYP3A4, CYP51A1, DRD3, HCRTR1, HSP90AA1, IDH1, IL4, IL5, KCNK3, KDM4A, SLC22A2, TDP1, VDR

Gene list: miconazole CTD 00006333
